# ichthyosis follicularis-alopecia-photophobia syndrome 1

Organism: Drosophila melanogaster
Source: Alliance of Genome Resources disease annotations
Evidence codes: IEA electronic annotation

A syndrome characterized by ichthyosis follicularis, atrichia, and photophobia that has material basis in hemizygous or homozygous mutation in the MBTPS2 gene on chromosome Xp22.12.

Associated genes (1):
- S2P (site-2 protease): implicated via orthology, IEA based on MBTPS2 (Hsa)

Identifier: DOID:0111821
Synonyms: ichthyosis follicularis, atrichia, and photophobia with or without brain anomalies, retardation, ectodermal dysplasia, skeletal malformations, Hirschsprung disease, ear/eye anomalies, cleft palate/cryptorchidism, and kidney dysplasia/hypoplasia; ichthyosis follicularis-atrichia-photophobia syndrome 1; IFAP1; IFAP syndrome 1; IFAP syndrome-1 with or without Bresheck syndrome; IFAP syndrome with or without Bresheck syndrome
Parent terms: is a X-linked recessive disease; is a IFAP Syndrome
